Gene set: Familial erythrocytosis 1
Species: Homo sapiens
Database: Enrichr library Rare Diseases GeneRIF ARCHS4 Predictions
Set type: genes associated with a disease
Resource: https://www.ncbi.nlm.nih.gov/gene/about-generif

Genes (200):
GANAB DLST AFF4 SLC12A4 RHOB FMO2 CRIM1 ECE1 MPRIP TF CDC42BPB ITIH2 TNS1 CPD TBC1D2B PLOD1 LAMB2 SEC61A1 FLNB LRP1 TNS3 AHNAK C1S ERGIC1 GALNT2
HECTD1 NFE2L1 ROCK2 CLIC4 IL6ST ASPH BLTP2 TRAM1 PXDC1 PTPRM MST1P2 POFUT1 GPC3 ADGRG6 KIF13A PLOD2 IGFBP1 RRBP1 KDELR2 TGOLN2 APLP2 SUPT6H TRAM2 FAM120A FKBP10
ANKRD52 CTNNA1 GNG12 TMBIM1 NUCB1 SETD7 IGF2R NTN4 CRTAP ACTN1 SNX33 MLNR ASGR2 PDGFRB EHD2 AHR SDC4 TPM4 LAMP1 MYOF SURF4 SKI FZD6 TIMP2 CAST
KIF1C KHNYN MYO1B RAB11FIP5 APOB MAP4 FOSL2 ITGB1 LRP10 KANK2 ADGRF5 ISY1-RAB43 PTPN11 RPS6KA3 NEK7 TRIP12 HDLBP A2M SASH1 YAP1 MFN2 TLN1 FN1 NDST1 BPNT2
MOGS VEGFA LAMC1 GNS ATP2B4 H6PD LASP1 JCAD AHSG AGT TMED5 SLC38A2 PICALM ESYT2 CDC50A ABL1 ITIH3 NOMO2 P4HB STAT3 LAMB1 PTPRB CAPN2 SPTBN1 MYH9
PVR C6orf89 ZDHHC5 ACSL4 ABCC1 IGFBP4 MYO1C CTNND1 TM9SF4 ASXL1 PTTG1IP IL13RA1 NOMO1 CEMIP2 ATRN PALM2AKAP2 SLK EPB41L2 TEAD1 NOP9 ITGAV TMEM43 DVL3 LRP5 SLC39A14
SMAD3 MGAT5 RHOQ ZC3H7B TM9SF3 ARFGEF2 APOH SLC39A7 NIBAN2 HEG1 AKT1 OSMR ADAM9 ZDHHC7 GPR107 SH3PXD2A BTBD1 TAOK2 ATP11A IPO7 NOTCH2 EVC RAD23B FAM168B FNDC3B
C3 DUSP9 TGFBR2 BPIFB2 IL1R1 UGGT1 CNOT12 UBE3C KLF9 TRIO FZD4 CHPF2 LMO7 MINK1 SEMA4G ANO6 TAB3 NID1 ACIN1 TSPAN9 GLUD1 TGFBR3 SEC23A SERPIND1 SERPINF2
